PPARG (peroxisome proliferator activated receptor gamma)
Homo sapiens, ChEA3 tissue library, muscle

Content: genes co-expressed with the factor in samples of this tissue

Co-expressed genes (300):
SYNE3, DGAT2, CIDEC, ADIPOQ, PLIN1, GPAM, SLC19A3, FABP4, KLB, LVRN, GLYAT, CIDEA, ABCD2, LEP, TRARG1, SGK2, EBF1, ACVR1C, PPP2R1B, LGALS12, CHRDL1, CFD, TIMP4, FP325317.1, LIPE,
S100B, PCK1, AZGP1, RP11-407P15.2, FZD4, RBP4, AOC3, PLIN4, CEBPA, PTPRS, DOCK11, RETSAT, DDX43P1, LPL, PRKAR2B, PDE3B, THRSP, AP000445.1, IL16, MRC1, PLAAT5, EPB41L4B, CRYBG1, ABCA8, ABCA6,
CCDC170, SNTB2, DEFB132, ADH1B, MYCBP2, MMD, PTGER3, RP11-459D20.1, APBB1IP, GRK3, MS4A7, AC004911.2, PECR, DPT, CPM, RP5-1052I5.2, TGFBR3, MAOA, SASH1, SERPINA15P, TACR1, VKORC1L1, STAT5A, AHNAK, TMEM37,
RP11-344G13.2, PDZD2, DOCK2, ENPP2, AGPAT2, SLC16A7, SNX29, AQP7, ADRA1A, CD209, SIK2, RP11-428I12.1, SLC9A9, YES1P1, FCGR2C, CEACAMP1, PLEKHH2, GSN, DENND2D, TNXB, ARHGAP20, STAB1, AGMO, ATP8B4, CYCSP23,
CDR1, TK2, C2CD2, PDE8B, C1QTNF7, SELENOP, CSF1R, PDXK, LYST, PREX2, DOCK8, CD302, CTD-2033D24.2, JHY, EGFR, TACC1, SH3D19, COBLL1, GPR34, NTRK2, CILP, LYVE1, ADIRF, TBXAS1, HLA-E,
CYBB, GABRE, LAMA4, AOX1, BHMT2, AKR1C8, ASPH, FPR3, MS4A4A, UTRN, EHHADH, HMGB3P16, ABHD15, ALDH7A1P1, CES1, CEP126, JAK1, ECM2, SNX10, PCOLCE2, SYK, IL10RA, PKD1L2, SNCG, CCN5,
CD163L1, AIFM2, DENND4C, STEAP4, GPX3, LAMA3, RP11-611O2.6, LILRB5, CCNB1IP1P3, APOL6, ANKRD29, AOAH, MPEG1, NOVA1, CD36, IRF4, MCTP1, CAT, PTGDR, SBF2, SCARA5, NWD2, HBB, NOTCH2NLA, MNDA,
FCN1, MS4A14, MS4A6A, FAM13A, GALNT15, TLCD2, VSIG4, SIGLEC1, SNTG2, SNX1, CLIC2, FCGR2B, RAD51B, GLDN, PSTPIP1, HBA1, PDE8A, ARHGAP21, MRAP, RAB3D, MAS1LP1, MTARC1, LRIG3, DPYD, RNF213,
LRRC8C, CEPT1, STOM, ATP9A, ADRA2A, MYOC, HBA2, RP11-632K20.7, TNFRSF1B, CD28, UVRAG, LOC100421166, KCNE3, GCLC, STEAP2, LAIR1, CEACAMP2, HACD4, CD84, AKR1C5P, GAB3, AKR1C2, EHBP1, NRP1, SLC35F6,
AC016907.2, SVEP1, ACO1, VWF, CREBRF, EPB41L2, ELMO1, FYB1, IL17RA, TRHDE, AL513122.2, HSD17B11, CPAMD8, CYBRD1, PIK3CG, BTN3A1, MAPK10, RP11-424M22.1, DNAH1, CEACAMP5, MTATP6P23, E2F3P1, ATG7, RP11-384D10.1, WDFY4,
DNM1, CDC50B, RP11-677N16.1, MYO1F, ADAP2, CREBL2, CTSS, ITGAM, DHFR2, PECAM1, SLFN11, DDR2, C1QA, JAML, TSHZ2, DPYSL2, ARHGAP25, ATXN7L1, OMD, TRAJ37, RORB, GYG2, PPL, AQP7P1, RASGRF2,
ANGPTL5, PLEKHM1, FRMD1, TSKU, SLC7A10, MEGF9, MGST1, IRF8, PLD1, OR2A7, DNM1P47, RGS22, CHL1, C3, IRAG2, C1QB, NOSTRIN, AKNA, RP11-213L8.1, MYO5C, TNS2, ELMOD3, CD163, MECOM, ATP8A2P1
